Set: crac
Species: Homo sapiens
Database: Harmonizome dataset GeneRIF Biological Term Annotations
Set type: biological term
Association: gene-biological term associations from literature-supported statements describing functions of genes
Measurement: association by literature curation

Genes (19):
CAMKK2, CAV1, CCKAR, CRACR2A, DLEC1, FPR2, GRM1, KCNMA1, ORAI1, ORAI3, PLA2G6, PRKAA1, PRKAB1, PRKAG1, PRKCB, STIM1, STIM2, TRPV6, WASF2
